GO term: regeneration
Species: Xenopus laevis
Database: Gene Ontology annotations
Description: The regrowth of a lost or destroyed body part, such as an organ or tissue. This process may occur via renewal, repair, and/or growth alone (i.e. increase in size or mass).
Identifier: GO:0031099
Parent terms: is a anatomical structure development
Child terms with annotated genes: tissue regeneration (3)
Aspect: biological process
Evidence codes: IMP mutant phenotype

Genes annotated directly (1):
- c-answer.L (cold-blooded animal-specific wound epithelium receptor-binding protein L homeolog): acts upstream of or within, IMP PMID:31644900; IMP (results in maturation of tail) PMID:31644900

Further genes annotated to more specific terms (3):
- mustn1.L (musculoskeletal, embryonic nuclear protein 1 L homeolog)
- ninj1.S (ninjurin 1 S homeolog)
- ninj1.L (ninjurin 1 L homeolog)
